Organism: Aspergillus nidulans FGSC A4
Source: Gene Ontology annotations
Aspect: molecular function
Evidence codes: IEA electronic annotation

Genes annotated directly (3):
- ANIA_05273 (protein hlyA): enables, IEA
- ANIA_09131 (hydroxymethylglutaryl-CoA lyase): enables, IEA
- ANIA_10797 (hydroxymethylglutaryl-CoA lyase): enables, IEA

Further genes annotated to more specific terms (9):
- trpC (bifunctional anthranilate synthase/indole-3-glycerol-phosphate synthase)
- ANIA_09012 (dihydrodipicolinate synthase family protein)
- mclA
- ANIA_03805 (isocitrate lyase/PEP mutase family protein)
- AN1503
- acuD
- trpE (anthranilate synthase TRP2)
- ANIA_10700 (bifunctional 4-hydroxy-4-methyl-2-oxoglutarate aldolase/oxaloacetate decarboxylase)
- ANIA_00502 (flavodoxin and radical SAM domain protein)

GO term: oxo-acid-lyase activity
Catalysis of the cleavage of a C-C bond by other means than by hydrolysis or oxidation, of a 3-hydroxy acid.
Identifier: GO:0016833
Synonyms: oxo-acid lyase activity; oxoacid lyase activity
Parent terms: is a carbon-carbon lyase activity
Child terms with annotated genes: anthranilate synthase activity (2); hydroxymethylglutaryl-CoA lyase activity (3); isocitrate lyase activity (3); (R,S)-4-hydroxy-2-oxoglutarate aldolase activity (1); N-acetylneuraminate lyase activity (1); methylisocitrate lyase activity (3); 4-hydroxy-4-methyl-2-oxoglutarate aldolase activity (1); tRNA-4-demethylwyosine synthase activity (1); (4S)-4-hydroxy-2-oxoglutarate aldolase activity (1)
